# spermatogenic failure 57

Organism: Homo sapiens
Source: GenCC gene-disease validity submissions

Genes (1):
- PNLDC1 (PARN like ribonuclease domain containing exonuclease 1): limited (unknown, Labcorp Genetics (formerly Invitae)) PMID:27260655 PMID:34347949; strong (autosomal recessive, PanelApp Australia) PMID:34347949

Identifier: MONDO:0030439
